Organism: Homo sapiens
Source: Gene Ontology annotations
Aspect: biological process
Evidence codes: ISS sequence or structural similarity; NAS non-traceable author statement

Genes annotated directly (3):
- DYNLRB1 (dynein light chain roadblock-type 1): involved in, ISS
- NPHP1 (nephrocystin 1): involved in, NAS PMID:12205563
- NPHP4 (nephrocystin 4): involved in, NAS PMID:12205563

Further genes annotated to more specific terms (26):
DRD3 CREB1 APP FOXB1 KIT NOG CHRNB2 ABCC8 DRD1 PLN RGS14 TUBA1A GRIN1 NF1 NDRG4 ABCA7 DRD2 OPN4 DEAF1 NETO1 HOXA1 SYNPO RAG1 PIAS1 TAFA2
CHRD

GO term: visual behavior
The behavior of an organism in response to a visual stimulus.
Identifier: GO:0007632
Synonyms: behavioral response to visual stimulus; behavioural response to visual stimulus; visual behaviour
Parent terms: is a behavior; is a response to light stimulus
Child terms with annotated genes: optokinetic behavior (2); visual learning (24)
